Lipofibroblast CL0000057
Homo sapiens, Enrichr library Azimuth Cell Types 2021

Set type: marker genes of a cell type
Resource: https://azimuth.hubmapconsortium.org/

Genes (13):
DMKN, PPA1, MEDAG, CPXM1, WT1, CCDC71L, C7, PTMA, C3, STEAP1, HAS1, OSR1, FGF7
